# Low grade glioma

Organism: Homo sapiens
Source: DisGeNET, all sources
Class: Neoplastic Process

Score 0.1 to 0.3 (1):
- IDH1 (isocitrate dehydrogenase (NADP(+)) 1)

Score below 0.1, mostly text-mined (84):
- IDH2 (isocitrate dehydrogenase (NADP(+)) 2)
- BRAF (B-Raf proto-oncogene, serine/threonine kinase)
- MGMT (O-6-methylguanine-DNA methyltransferase)
- TP53 (tumor protein p53)
- ABCA2 (ATP binding cassette subfamily A member 2)
- AKT1 (AKT serine/threonine kinase 1)
- AR (androgen receptor)
- ASL (argininosuccinate lyase)
- BAD (BCL2 associated agonist of cell death)
- BCL6 (BCL6 transcription repressor)
- CASP3 (caspase 3)
- CD44 (CD44 molecule (IN blood group))
- CDK2 (cyclin dependent kinase 2)
- CDKN2A (cyclin dependent kinase inhibitor 2A)
- CHEK1 (checkpoint kinase 1)
- DUSP5 (dual specificity phosphatase 5)
- ECT2 (epithelial cell transforming 2)
- EGFR (epidermal growth factor receptor)
- EMP3 (epithelial membrane protein 3 (MAM blood group))
- FOXM1 (forkhead box M1)
- FLT1 (fms related receptor tyrosine kinase 1)
- FTL (ferritin light chain)
- FUT4 (fucosyltransferase 4)
- GABRD (gamma-aminobutyric acid type A receptor subunit delta)
- GFAP (glial fibrillary acidic protein)
- H3-3A (H3.3 histone A)
- H3-3B (H3.3 histone B)
- IL10 (interleukin 10)
- KDR (kinase insert domain receptor)
- MAPT (microtubule associated protein tau)
- MET (MET proto-oncogene, receptor tyrosine kinase)
- MT-CO2 (mitochondrially encoded cytochrome c oxidase II)
- MYBL2 (MYB proto-oncogene like 2)
- MYC (MYC proto-oncogene, bHLH transcription factor)
- NF1 (neurofibromin 1)
- NFKB1 (nuclear factor kappa B subunit 1)
- PDE4C (phosphodiesterase 4C)
- PDGFB (platelet derived growth factor subunit B)
- SERPINF1 (serpin family F member 1)
- POU3F3 (POU class 3 homeobox 3)
- PPIA (peptidylprolyl isomerase A)
- MAP2K7 (mitogen-activated protein kinase kinase 7)
- PTGS2 (prostaglandin-endoperoxide synthase 2)
- PVR (PVR cell adhesion molecule)
- RAB27B (RAB27B, member RAS oncogene family)
- ROS1 (ROS proto-oncogene 1, receptor tyrosine kinase)
- ATXN1 (ataxin 1)
- SH3GL1 (SH3 domain containing GRB2 like 1, endophilin A2)
- SOX10 (SRY-box transcription factor 10)
- STAT3 (signal transducer and activator of transcription 3)
- TCF4 (transcription factor 4)
- TCF7L2 (transcription factor 7 like 2)
- TLR2 (toll like receptor 2)
- CLDN5 (claudin 5)
- VEGFA (vascular endothelial growth factor A)
- YEATS4 (YEATS domain containing 4)
- CDR3 (Cerebellar degeneration-related autoantigen-3)
- PROM1 (prominin 1)
- AIM2 (absent in melanoma 2)
- CCNO (cyclin O)
- YAP1 (Yes1 associated transcriptional regulator)
- VAV3 (vav guanine nucleotide exchange factor 3)
- EBP (EBP cholestenol delta-isomerase)
- NES (nestin)
- HPSE (heparanase)
- NUDT21 (nudix hydrolase 21)
- ICMT (isoprenylcysteine carboxyl methyltransferase)
- KIF4A (kinesin family member 4A)
- MYCBP (MYC binding protein)
- CD274 (CD274 molecule)
- GALNT7 (polypeptide N-acetylgalactosaminyltransferase 7)
- SMG8 (SMG8 nonsense mediated mRNA decay factor)
- KIF9 (kinesin family member 9)
- IRX1 (iroquois homeobox 1)
- BHLHE41 (basic helix-loop-helix family member e41)
- CD276 (CD276 molecule)
- TRIM11 (tripartite motif containing 11)
- CCDC26 (CCDC26 long non-coding RNA)
- ISM1 (isthmin 1)
- ATXN1L (ataxin 1 like)
- MIR203A (microRNA 203a)
- MIR429 (microRNA 429)
- CD24 (CD24 molecule)
- MTCO2P12 (MT-CO2 pseudogene 12)

UMLS: C1997217
